Gene set: PMC10359315-41598 2023 37732 MOESM1 ESM.pdf-1-MAFF MAFF
Species: Homo sapiens
Database: Enrichr library Rummagene transcription factors
Study: PMC10359315
Set type: gene sets mined from supplementary tables of open-access papers
Resource: https://rummagene.com/

Genes (39):
- AKIRIN2 (akirin 2)
- ALKBH3 (alkB homolog 3, alpha-ketoglutarate dependent dioxygenase)
- DDX19B (DEAD-box helicase 19B)
- DUSP12 (dual specificity phosphatase 12)
- DYRK3 (dual specificity tyrosine phosphorylation regulated kinase 3)
- EPRS1 (glutamyl-prolyl-tRNA synthetase 1)
- ETS1 (ETS proto-oncogene 1, transcription factor)
- HAX1 (HCLS1 associated protein X-1)
- HIVEP1 (HIVEP zinc finger 1)
- HSPA13 (heat shock protein family A (Hsp70) member 13)
- IVNS1ABP (influenza virus NS1A binding protein)
- LIPA (lipase A, lysosomal acid type)
- LONP1 (lon peptidase 1, mitochondrial)
- MMP16 (matrix metallopeptidase 16)
- MSC (musculin)
- NOTCH1 (notch receptor 1)
- NT5C3A (5'-nucleotidase, cytosolic IIIA)
- NUDT6 (nudix hydrolase 6)
- PIM3 (Pim-3 proto-oncogene, serine/threonine kinase)
- SERINC5 (serine incorporator 5)
- SH2D4A (SH2 domain containing 4A)
- SH3KBP1 (SH3 domain containing kinase binding protein 1)
- SLC35F6 (solute carrier family 35 member F6)
- SLC7A1 (solute carrier family 7 member 1)
- STK40 (serine/threonine kinase 40)
- TACC2 (transforming acidic coiled-coil containing protein 2)
- TCEA1 (transcription elongation factor A1)
- TIMM44 (translocase of inner mitochondrial membrane 44)
- TMEM267 (transmembrane protein 267)
- TNFRSF19 (TNF receptor superfamily member 19)
- TULP4 (TUB like protein 4)
- WDFY2 (WD repeat and FYVE domain containing 2)
- ZBTB21 (zinc finger and BTB domain containing 21)
- ZCCHC8 (zinc finger CCHC-type containing 8)
- ZNF23 (zinc finger protein 23)
- ZNF365 (zinc finger protein 365)
- ZNF697 (zinc finger protein 697)
- ZXDA (zinc finger X-linked duplicated A)
- ZXDB (zinc finger X-linked duplicated B)
